microRNA set: GO0071901 negative regulation of protein serine threonine kinase activity
Species: Homo sapiens
Database: miEAA, miRWalk GO mature

microRNAs (18):
- hsa-miR-149-5p
- hsa-miR-125b-5p
- hsa-miR-335-5p
- hsa-miR-124-3p
- hsa-miR-940
- hsa-miR-484
- hsa-miR-7-5p
- hsa-miR-18a-3p
- hsa-miR-26a-5p
- hsa-miR-30a-5p
- hsa-miR-29a-3p
- hsa-miR-628-3p
- hsa-miR-203a-3p
- hsa-let-7b-5p
- hsa-miR-221-3p
- hsa-miR-338-3p
- hsa-miR-92a-3p
- hsa-miR-342-3p
